Kinase: NEK4 (NIMA related kinase 4)
Organism: Homo sapiens
Source: KEA3, BioGRID 2021 library
Content: binding partners from BioGRID

Interacting proteins (549):
CCAR2, DCAF7, UGT8, IGF2BP3, PDGFRA, XPO1, ZNF487, IRS4, ERLEC1, TTC21B, RPGRIP1, KIRREL1, SCIN, PCDHB11, PRKDC, SH3PXD2A, LRRK2, ENAM, P4HB, CAPN15, U2SURP, CALU, MAGEA10, TUBA1B, LRRC42,
NRG1, CELSR3, POTEKP, RPS9, RBBP4, CTTNBP2NL, RBM17, PLOD3, ENO1, NSMAF, HSPA6, HEPN1, PRR12, SH2D3C, PDIA3, TUBA3E, COL5A3, CANX, FEN1, TRAP1, TCP11L2, GREB1L, CPSF1, RPS2, HSP90AB2P,
BLM, MFN1, MRPL23, LINC00269, PPM1B, SF3B2, ABCA2, OR4A16, TXNDC15, JUNB, QSOX1, TCP1, CRCP, SLC39A10, HELB, RBM10, MSRA, HAT1, TRIO, NOP2, PRDX1, MYH9, RPS21, DSG4, SFPQ,
CTDSP2, ZNF665, SLC25A5, NAGA, ARHGAP6, NBPF15, VIRMA, KLHL21, EEF1D, ZNG1B, H2AZ1, TUBB4A, PLEKHA4, NBPF10, RPS3, DDX43, CHRM3, NLRP1, HRNR, THBS1, PPP1CC, OR7G1, SLC18A1, HSPA1L, LPL,
CCDC88A, XRN1, MAP4, EIF2S3, STRIP2, TUBB3, RPS18, CAD, MTERF1, APOB, PSMA1, SLC25A4, LIPG, HSD17B10, PSG6, GPATCH11, SLC25A6, LOC399491, PAPOLA, FOXP2, ATP6AP2, RPL27A, SNRPD1, MYL6, RGPD8,
RPL36A, STARD9, APC2, ILF2, EEF1A1, PFKFB2, IFT172, ZGRF1, HSP90AA1, CLTC, LIMA1, SRP9, SKAP1, ITGB4, SYNCRIP, ATP5F1A, SRRM2, TBC1D12, MATR3, RPL10, KIF15, MINDY2, CHUK, PABPC4, RPS23,
CNGB3, SF3B4, ILF3, SHANK1, SERBP1, NPHP4, DDX17, NUP98, SF3A2, YWHAE, RUVBL1, TUBB2A, ZFP14, DCTN2, MYL12A, SRSF2, FAM186B, CAP1, FRMPD4, TUBB4B, RPL23A, CACNB2, PSMA7, MARK1, RBMXL1,
PLA2G6, ALPK2, SNRPD3, PCDHGC5, TUBA3C, AKAP8L, SACK1C, SPTAN1, SETMAR, INTS11, PARP1, FOXD3, IGF2BP1, PALB2, TUBA4A, RBM4, NDUFS1, NBPF8, ERLIN2, H2AC12, PSMA4, RPS13, CPSF4, RPSA, CD79A,
LRRC37B, STRAP, RRP1B, CAPZA1, RPS14, HLA-C, YWHAB, PRPF31, RPS25, CPA5, SNRNP200, CACNA1H, HSP90AB1, SF3B5, SKIC8, AARS1, SNRPD2, SLC25A3, NBPF11, ATP2A3, ISLR, PKM, DEGS2, ABCA13, RPL21,
TUBGCP5, IMMT, SEPHS2, TIMELESS, REG1A, HNRNPC, H2AC14, LGALS3BP, CACNB1, RPS12, PHC2, RBL1, XRCC6, NRCAM, RPGR, HNRNPA1, TUBB1, DHX9, CADPS, PGD, DGKD, RBKS, CCT5, RPL11, RPN1,
AHSG, NONO, RPL24, RBM39, DNAAF2, EPB41L5, SMG6, RPL35, RAB43, LAMP3, ATPAF2, MCM3, TUFM, SLC22A5, DSE, DEFB130A, HNRNPUL1, TMPO, MYO6, AGAP7P, CHCHD4, SRPK1, DYRK3, HNRNPA2B1, RPL15,
AHCTF1, SRSF1, FGG, NID1, RPL5, ACTA1, MAPK8, PRPF19, TMEM200C, SYNPO, OTUD4, RPL27, HSPA9, NOP56, POTEF, RPL10A, HACE1, NEB, C21orf58, EBNA1BP2, DDR2, UPK1A, EMD, IGSF1, TUBB2B,
TAF7L, DHX15, ALLC, RPL7, CIMIP2A, AIFM1, KDM2B, HYAL4, EMSY, SYNRG, RPLP1, RPS16, EIF5A2, RPLP0P6, HNRNPD, HSP90AB3P, H2AC25, RPS20, ACTL6A, HNRNPR, SPACA1, ASXL3, SPAG17, ACTB, MED14,
CPSF6, ELMOD2, DOCK5, KHSRP, SCGB2A2, CSMD3, RPL22, SF3B3, BCLAF1, H2AX, C4BPB, RPS4X, MCM5, CPNE9, DYNC1LI2, TUBA8, MCM4, ERCC6, H2AC19, TRAK2, HNRNPA0, E2F8, EEF1B2, SPMIP2, PCBP2,
MYO7A, H2AJ, ADGRB1, HNRNPF, CTNNA1, HNRNPM, UBE2E1, GLMP, HERC2, RPL8, FAT4, HP1BP3, RPL3, WHRN, ACTN4, HMGN1, OSMR, AP3B2, SF3B1, SDF4, PPP2CB, PFKFB3, TENM1, BLTP1, PARPBP,
TIMM50, STUB1, H2AC13, SLC25A11, TRIM28, PRKAB1, ACTBL2, RIOK1, PIWIL4, RPL34, TTC16, TUBAL3, QPCT, TTC28, RCOR3, MMP1, PSMD3, RPS27A, ZMYM4, ADAMTS6, HLA-B, ZYX, NAP1L1, RACK1, PGM2,
ACTG1, CERT1, NBPF12, CCT4, ACTC1, HLA-E, ACTR1A, ARHGAP35, ZNF462, H2AC20, ACTA2, NBPF14, HNRNPL, ZNG1A, RPL35A, VIM, KCNH7, NEFH, COPRS, ATP5PF, USPL1, ABHD4, SYT15, MEOX1, HCFC1,
SETBP1, PCDHA12, DDX21, CLNS1A, UGT2A3, CORO1C, HNRNPH1, STK24, OMG, POTEE, CAMSAP3, MAP3K7, HECTD1, SMCHD1, ACTG2, MYBBP1A, KPNB1, HSPA2, DNAJB2, GOLGA5, COX10, TNFAIP2, H2AC7, H2AC8, PGAM5,
RGPD3, AGAP4, H2AC21, PRP4K, DDX50, YBX2, AGAP14P, IQCH, PLAUR, RUVBL2, CCDC136, RGPD6, CDC5L, KLHL18, ATG2B, TENT4B, ATP5F1C, JPH1, TTC33, TMEM86A, YWHAG, COL6A3, PFKL, KLHL1, ADAMTS20,
CMTM1, DOK1, MDC1, NLRP14, FRAS1, TUBB, PCNA, RABGGTA, NEK4, BMAL1, PML, ALDOC, CCDC88C, SLC1A4, CHLSN, KIAA1217, ACAN, YWHAZ, RPL12, RPL32, BZW2, DNAJA2, OXSM, AGTPBP1, TOP1,
CBR3, SSBP1, SIDT1, BAG2, BMP15, SLC25A13, H2AC1, ANKFY1, ELAVL1, ABCB7, RPS27, HNRNPA3, ABCA12, NBPF9, H2AZ2, H2AC6, UEVLD, PCDHGB1, DUSP26, BCL11B, DST, WDR75, EIF2AK3, ANKRD28, LOC100133091,
SSB, RPS5, EFTUD2, TECTA, L3HYPDH, RPGRIP1L, AGAP5, ARHGEF3, NBPF1, RPS17, RPS24, TNFRSF19, PSMA2, PCBP1, ZNF670, ARHGAP23, SNRPE, LGSN, TUBA1A, EEF2, MAP1B, ATP5F1B, VPS18, YBX3
